Set: Corneal Ulcer
Species: Homo sapiens
Database: Enrichr library DisGeNET
Set type: genes associated with a disease
Resource: https://www.disgenet.org

Genes (32):
TNF MBTPS2 CYP1B1 DEFB1 FGF10 MMP9 NTRK1 GSN IL10 IL4 SFTPA2 SFTPA1 FGFR2 IFNG PRDM12 FGFR3 IL6 FOXC2 KIFBP MPV17 IL1B MMP2 SERPINF1 GJB2 CTNS
S100A9 CHST6 ELP1 IL1A TGFBI NGF SFTPD
